Spondylitis, Ankylosing
Homo sapiens, Harmonizome dataset dbGAP Gene-Trait Associations

Set type: trait
Association: gene-trait associations curated from genetic association studies
Measurement: genetic association by data aggregation from genome-wide association and other genetic association studies

Genes (8):
ERAP1, IL23R, KIF21B, ANO6, ANTXR2, CARD9, MALRD1, CSF2RB
